Human rhinovirus A94 2C
Homo sapiens, Enrichr library Virus-Host PPI P-HIPSTer 2020

Set type: human proteins that interact, or are predicted to interact, with a virus or viral protein
Resource: http://phipster.org/

Genes (28):
- YWHAE (tyrosine 3-monooxygenase/tryptophan 5-monooxygenase activation protein epsilon)
- KATNA1 (katanin catalytic subunit A1)
- SFN (stratifin)
- PSMC4 (proteasome 26S subunit, ATPase 4)
- YWHAQ (tyrosine 3-monooxygenase/tryptophan 5-monooxygenase activation protein theta)
- TAP2 (transporter 2, ATP binding cassette subfamily B member)
- TK1 (thymidine kinase 1)
- FN1 (fibronectin 1)
- TERF1 (telomeric repeat binding factor 1)
- ATM (ATM serine/threonine kinase)
- PSMC1 (proteasome 26S subunit, ATPase 1)
- SRC (SRC proto-oncogene, non-receptor tyrosine kinase)
- VCP (valosin containing protein)
- YWHAH (tyrosine 3-monooxygenase/tryptophan 5-monooxygenase activation protein eta)
- PSMC2 (proteasome 26S subunit, ATPase 2)
- PAICS (phosphoribosylaminoimidazole carboxylase and phosphoribosylaminoimidazolesuccinocarboxamide synthase)
- STAT1 (signal transducer and activator of transcription 1)
- YWHAB (tyrosine 3-monooxygenase/tryptophan 5-monooxygenase activation protein beta)
- STAT3 (signal transducer and activator of transcription 3)
- YWHAZ (tyrosine 3-monooxygenase/tryptophan 5-monooxygenase activation protein zeta)
- ATAD1 (ATPase family AAA domain containing 1)
- GRB2 (growth factor receptor bound protein 2)
- KATNAL1 (katanin catalytic subunit A1 like 1)
- ARRB2 (arrestin beta 2)
- BRCA1 (BRCA1 DNA repair associated)
- TERF2 (telomeric repeat binding factor 2)
- YWHAG (tyrosine 3-monooxygenase/tryptophan 5-monooxygenase activation protein gamma)
- PSMC6 (proteasome 26S subunit, ATPase 6)
